Organism: Homo sapiens
Source: DGIdb

Targets (5):
- MAPK1 (mitogen-activated protein kinase 1): DTC
- MAPK3 (mitogen-activated protein kinase 3): DTC
- MMP2 (matrix metallopeptidase 2): DTC
- MMP9 (matrix metallopeptidase 9): DTC
- NFKBIA (NFKB inhibitor alpha): DTC

Compound: DEMETHYLWEDELOLACTONE
